microRNA set: FGFR1b ligand binding and activation
Species: Homo sapiens
Database: miEAA, miRPathDB Reactome mature

microRNAs (2):
- hsa-miR-503-5p
- hsa-miR-7109-3p
